Kabuki syndrome
Saccharomyces cerevisiae S288C, Alliance of Genome Resources disease annotations

A syndrome characterized by multiple congenital anomalies and mental retardation. Other characteristics include a peculiar facial gestalt, short stature, skeletal and visceral abnormalities, cardiac anomalies, and immunological defects.

Identifier: DOID:0060473
Synonyms: Kabuki make up syndrome; Kabuki makeup syndrome; KMS; Niikawa-Kuroki syndrome
Parent terms: is a syndrome; is a vestibular disease; is a hematopoietic system disease; is a Multiple Abnormalities
Evidence codes: IEA electronic annotation

Associated genes (1):
- CYC8 (transcription regulator CYC8): implicated via orthology, IEA based on KDM6A (Hsa), Kdm6a (Mmu)
